bone resorption disease
Homo sapiens, Rat Genome Database disease ontology annotations

A bone remodeling disease that results in an abnormal decrease of bone density or mass.

Identifier: DOID:0080011
Synonyms: Bone Resorption; Bone Resorptions; Osteoclastic Bone Loss; Osteoclastic Bone Losses
Parent terms: is a bone disease; is a bone remodeling disease
Child terms with annotated genes: cherubism (2); osteoporosis (167); Alveolar Bone Loss (23); Osteolysis (27)
Evidence codes: EXP inferred from experiment

Genes annotated directly (10):
- CXCL2 (C-X-C motif chemokine ligand 2): EXP from CTD PMID:21507677
- PTH (parathyroid hormone): EXP from CTD PMID:9881647
- COL2A1 (collagen type II alpha 1 chain): EXP from CTD PMID:27028940
- GHRL (ghrelin and obestatin prepropeptide): EXP from CTD PMID:29477364
- CYP19A1 (cytochrome P450 family 19 subfamily A member 1): EXP from CTD PMID:11985600
- AHR (aryl hydrocarbon receptor): EXP from CTD PMID:19934163
- BMP7 (bone morphogenetic protein 7): EXP from CTD PMID:17513972
- PTHLH (parathyroid hormone like hormone): EXP from CTD PMID:16769263
- TNFSF11 (TNF superfamily member 11): EXP from CTD PMID:26319416
- TNFRSF11B (TNF receptor superfamily member 11b): EXP from CTD PMID:15845617

Further genes annotated to more specific terms (195):
TUBA1B, OXCT1, ERCC1, TBX15, PCNA, COL1A2, MYO1E, IL6R, ESRRA, CLEC11A, SRC, PSMA2, IGF1, CTNNB1, SATB2, CTSK, IFNL1, GH1, LIG4, CAP1, AGTR1, IL32, CAT, BCL2, KL,
MIR152, NFATC1, SLC34A3, METTL3, IBSP, CFTR, PARP1, NOG, ASXL3, SIRT1, TUBA1C, IFIH1, MICA, TNF, PTK2B, ACP5, SLC34A1, IL7, ANXA2, TPI1, IL1A, BMP15, CCT2, HFE, ADCY5,
MMP14, SPP1, BANF1, FGB, BMP2, ESR2, CALCR, OSCAR, PPARG, CCR2, MMP9, PKD1, NOTCH2, IL10, CIITA, PRDX3, GC, ACE, TERC, RAB7B, CXCL1, ATIC, AR, GSTP1, ZDHHC13,
IRS2, IL6, LEP, DSPP, MAFB, VTN, IL1RN, PKM, POMC, LMNA, BAX, IDH2, KIF5B, HIF1A, WNT1, PDGFRB, CA2, GSR, PLS3, MMP7, ID4, MYC, PLEK, RIGI, IL1B,
ZMPSTE24, KIF22, TNFRSF11A, ESR1, CXCR4, P4HB, ATP1A3, FDPS, ANTXR2, MAS1, SERPINF1, SMAD4, MIR2861, ABL1, RYR1, COPB2, GSN, PTGER4, DAAM2, ATM, SOD2, PDLIM4, IGFBP3, GPC6, REN,
CTSC, RSU1, PARK7, U2AF1, WDR1, BGLAP, COL1A1, IFNGR1, VDR, SCN2A, NRIP1, ACE2, LPCAT2, VCL, CHD5, ALPL, LEMD3, SH3BP2, GHR, IRS1, ITGAV, FGA, AGTR2, CYP24A1, GAPDH,
TPM4, TLN1, CYP17A1, ATP4B, FOXG1, IGF1R, MMP2, MAPK14, GOLM1, AGER, SCN9A, RUNX2, PGLS, ACTG1, ENO1, BMP4, MGLL, FBN1, GORAB, LTF, LEPR, TNFRSF1B, GPD2, SPOP, LRP5,
ARVCF, NHERF1, SLC6A14, PNP, IRAK3, OFD1, RIT1, IGF2, LY6S, SORBS1, PSMA5, FGF23, GPX1, MTNR1A, SLC5A2, DDR2, TGFB1, PHGDH, MCM8, MCM9
